GO term: U12 snRNA binding
Species: Macaca mulatta
Database: Gene Ontology annotations
Description: Binding to a U12 small nuclear RNA (U12 snRNA).
Identifier: GO:0030626
Parent terms: is a snRNA binding
Aspect: molecular function
Evidence codes: IBA biological aspect of ancestor

Genes annotated directly (2):
- RBM41 (RNA binding motif protein 41): enables, IBA
- RNPC3 (RNA binding region (RNP1, RRM) containing 3): enables, IBA
